negative regulation of interleukin-2 production
Homo sapiens, miEAA, miRPathDB GO Biological process mature

microRNAs (3):
- hsa-miR-29b-3p
- hsa-miR-586
- hsa-miR-29a-3p
